Pulmonary Fibrosis
Homo sapiens, miEAA, MNDR precursor

microRNAs (12):
hsa-mir-1972-1, hsa-mir-203a, hsa-mir-451a, hsa-mir-151a, hsa-mir-371a, hsa-mir-663a, hsa-mir-124-3, hsa-mir-509-1, hsa-mir-1184-1, hsa-mir-124-2, hsa-mir-486-1, hsa-mir-664a
